Compound: KU 55933
Species: Homo sapiens
Database: DSigDB
Evidence: kinase inhibitor profiling, MRC panel

Targets (1):
- PIM1 (Pim-1 proto-oncogene, serine/threonine kinase): 13.0% of control activity at 10.00uM
